Organism: Mus musculus
Source: MSigDB 2026.2.Mm, Mammalian Phenotype Ontology

Members (6):
- Egfr (epidermal growth factor receptor)
- Emd (emerin)
- Gja1 (gap junction protein, alpha 1)
- Nkx2-5 (NK2 homeobox 5)
- Pdlim3 (PDZ and LIM domain 3)
- Ryr2 (ryanodine receptor 2, cardiac)

Set: MP_DECREASED_HEART_RIGHT_VENTRICLE_MUSCLE_CONTRACTILITY
reduced ability of the heart right ventricle muscle to shorten or to develop increased tension, often measured by ventricular ejection fraction volume
Exact source: MP:0031634
